GO term: antimicrobial humoral immune response mediated by antimicrobial peptide
Species: Canis lupus familiaris
Database: Gene Ontology annotations
Description: An immune response against microbes mediated by anti-microbial peptides in body fluid.
Identifier: GO:0061844
Synonyms: antimicrobial peptide-mediated antimicrobial humoral response
Parent terms: is a antimicrobial humoral response
Aspect: biological process
Evidence codes: IBA biological aspect of ancestor; IEA electronic annotation

Genes annotated directly (2):
- CCL5 (C-C motif chemokine ligand 5): involved in, IEA; IBA
- CCL25 (C-C motif chemokine ligand 25): involved in, IEA; IBA

Genes annotated directly: involved in, IBA; IEA (14):
- CCL2 (C-C motif chemokine ligand 2)
- LOC119877882 (histone H2B type 1-C/E/F/G/I)
- CCL24 (C-C motif chemokine ligand 24)
- CCL7 (C-C motif chemokine ligand 7)
- LOC480601 (regakine-1-like)
- CCL4 (chemokine (C-C motif) ligand 4)
- CCL23 (chemokine (C-C motif) ligand 23)
- LOC119877130 (antimicrobial peptide NK-lysin-like)
- CCL19 (C-C motif chemokine ligand 19)
- GNLY (granulysin)
- CCL8 (C-C motif chemokine ligand 8)
- CCL26 (C-C motif chemokine ligand 26)
- CCL3 (chemokine (C-C motif) ligand 3)
- CCL22 (C-C motif chemokine ligand 22)

Genes annotated directly: involved in, IEA (20):
BPIFA1, CAMP, CCL1, CCL13, CCL14, CCL16, CCL21, CX3CL1, F2, FAU, GALP, LEAP2, LTF, PGLYRP1, PLA2G1B, S100A12, S100A9, SPAG11B, SPAG11E, TSLP

Genes annotated directly: involved in, IBA (15):
- A0A8I3NV88
- PPBP (pro-platelet basic protein (chemokine (C-X-C motif) ligand 7))
- LOC106557449 (alveolar macrophage chemotactic factor-like)
- CCL28 (C-C motif chemokine ligand 28)
- A0A8I3PS44
- CXCL8 (C-X-C motif chemokine ligand 8)
- A0A8I3NGE8
- CXCL13 (C-X-C motif chemokine ligand 13)
- H2BC15 (H2B clustered histone 15)
- H2BC26 (H2B clustered histone 26)
- H2BC3 (H2B clustered histone 3)
- A0A8I3NWA6
- HRG (histidine rich glycoprotein)
- H2BC21 (H2B clustered histone 21)
- A0A8I3PWM3
